Organism: Escherichia coli K-12 MG1655
Source: iModulonDB, dataset modulome
Method: independent component analysis of an RNA expression compendium
Expression variance explained: 0.15%

Member genes:
- insF-2 (b0372): IS3 element protein InsF [Replication, recombination and repair]
- insF-3 (b0541): DLP12 prophage; IS3 element protein InsF [Replication, recombination and repair]
- emrE (b0543): multidrug/betaine/choline efflux transporter EmrE [Inorganic ion transport and metabolism]
- ybcK (b0544): DLP12 prophage; putative recombinase [Replication, recombination and repair]
- ybcL (b0545): DLP12 prophage; periplasmic protein YbcL [Function unknown]
- ybcM (b0546): DLP12 prophage; putative DNA-binding transcriptional regulator [Transcription]
- insF-4 (b1026): IS3 element protein InsF [Replication, recombination and repair]
- ylcJ (b4733): protein YlcJ

iModulon: ROS TALE Amp iModulon
Function: Amplification of DLP12/IS3
Category: Unknown
